# arabinogalactan protein metabolic process

Organism: Arabidopsis thaliana
Source: Gene Ontology annotations
Aspect: biological process
Evidence codes: IBA biological aspect of ancestor; IDA direct assay; IEA electronic annotation; IMP mutant phenotype

The chemical reactions and pathways involving a cell wall arabinogalactan II glycoprotein, which is composed of a group of core protein of highly varying length and domain complexity. These are O-glycosylated at one or more hydroxyproline residues by arabinogalactan (AG) type II groups, which consist of (1->3)-beta-galactan and (1->6)-beta-linked galactan chains connected to each other by (1->3,1->6)-linked branch points, O-3 and O-6 positions substituted with terminal arabinosyl residues. Also, rhamnose, fucose, glucuronic and galacturonic acid can be present in the glycan structures.

Genes annotated directly (9):
- AT1G27120 (Galactosyltransferase family protein): involved in, IMP PMID:26690932; IEA
- AT1G74800 (Galactosyltransferase family protein): involved in, IMP PMID:26690932; IEA
- AT2G25300 (Galactosyltransferase family protein): involved in, IMP PMID:25600942; IBA; IEA
- AT3G06440 (Galactosyltransferase family protein): involved in, IMP PMID:26690932
- AT3G26380 (Melibiase family protein): acts upstream of or within, IMP PMID:28981776
- AT4G21060 (Galactosyltransferase family protein): acts upstream of or within, IDA PMID:23430255 | involved in, IMP PMID:26690932; IEA
- AT4G32120 (Galactosyltransferase family protein): involved in, IMP PMID:25600942; IBA; IEA
- AT5G53340 (Galactosyltransferase family protein): involved in, IMP PMID:25600942
- AT5G62620 (Galactosyltransferase family protein): involved in, IMP PMID:26690932; IEA

Further genes annotated to more specific terms (3):
AT5G67540 AT1G33430 AT3G49880

Identifier: GO:0010405
Synonyms: arabinogalactan protein metabolism
Parent terms: is a cell wall proteoglycan metabolic process
Child terms with annotated genes: classical arabinogalactan protein metabolic process (2); non-classical arabinogalactan protein metabolic process (1)
